Gene set: regulation of protein kinase C signaling (GO:0090036)
Species: Caenorhabditis elegans
Database: WormEnrichr library GO Biological Process GeneRIF
Set type: genes linked to the term through PubMed papers that mention both

Genes (10):
- cdc-42 (Cell division control protein 42 homolog)
- pkc-2 (Protein kinase C;Protein kinase C-like 2)
- tpa-1 (Protein kinase C-like 1)
- dkf-2 (Serine/threonine-protein kinase dkf-2)
- hsp-3 (Heat shock 70 kDa protein C)
- gpa-12 (Guanine nucleotide-binding protein alpha-12 subunit)
- par-3 (PDZ domain-containing protein;Partitioning defective protein 3)
- dkf-1 (Serine/threonine-protein kinase dkf-1)
- unc-18 (Acetylcholine regulator unc-18)
- nlp-29 (QWGYGGY-amide)
